negative regulation of T cell cytokine production
Canis lupus familiaris, Gene Ontology annotations

Any process that stops, prevents, or reduces the frequency, rate, or extent of T cell cytokine production.

Identifier: GO:0002725
Synonyms: down regulation of T cell cytokine production; down-regulation of T cell cytokine production; downregulation of T cell cytokine production; negative regulation of T lymphocyte cytokine production; negative regulation of T-cell cytokine production; negative regulation of T-lymphocyte cytokine production
Parent terms: is a negative regulation of T cell mediated immunity; is a negative regulation of cytokine production involved in immune response; is a regulation of T cell cytokine production
Regulates: negatively regulates T cell cytokine production
Child terms with annotated genes: negative regulation of T-helper 2 cell cytokine production (1)
Aspect: biological process
Evidence codes: IEA electronic annotation

Genes annotated directly (3):
- FOXP3 (forkhead box P3): involved in, IEA
- SLAMF1 (signaling lymphocytic activation molecule family member 1): involved in, IEA
- SMAD7 (SMAD family member 7): involved in, IEA

Further genes annotated to more specific terms (1):
- TBX21 (T-box transcription factor 21)
